Phenotype: resistance to chemicals: decreased (veratraldehyde)
Species: Saccharomyces cerevisiae S288C
Database: Saccharomyces Genome Database phenotype annotations
Parent terms: is a resistance to chemicals: decreased

Genes whose perturbation gives this phenotype (1):
- ADH6 (NADP-dependent alcohol dehydrogenase): null, classical genetics, veratraldehyde, which inhibits growth, is a substrate of Adh6p PMID:11742541
